glycosylphosphatidylinositol-N-acetylglucosaminyltransferase (GPI-GnT) complex
Candida albicans SC5314, Gene Ontology annotations

An enzyme complex that catalyzes the transfer of GlcNAc from UDP-GlcNAc to an acceptor phosphatidylinositol, the first step in the production of GPI anchors for cell surface proteins. The complex contains PIG-A, PIG-C, PIG-H, PIG-Q, PIG-P, and DPM2 in human, and Eri1p, Gpi1p, Gpi2p, Gpi15p, Gpi19p, and Spt14p in budding yeast.

Identifier: GO:0000506
Synonyms: GPI-GlcNAc transferase complex; GPI-GnT complex; GPI-N-acetylglucosaminyltransferase complex
Parent terms: is a membrane protein complex; is a endoplasmic reticulum protein-containing complex; is a transferase complex; part of endoplasmic reticulum membrane
Aspect: cellular component
Evidence codes: IBA biological aspect of ancestor; IEA electronic annotation

Genes annotated directly (3):
- GPI15: part of, IEA; IBA
- GPI2 (phosphatidylinositol N-acetylglucosaminyltransferase): part of, IBA
- SPT14 (phosphatidylinositol N-acetylglucosaminyltransferase): part of, IEA; IBA
